hyp7
Caenorhabditis elegans, WormBase anatomy annotations

Postembryonic large hypodermal syncytium

Identifier: WBbt:0004614
Parent terms: is a hyp7 precursor cell

Genes expressed here (1):
- elt-1 (GATA-type domain-containing protein;Transcription factor elt-1): WBPaper00053295
